# sotalol

Organism: Homo sapiens
Source: DSigDB
Evidence: approved drug, ChEMBL activity

Targets (7):
- ADRB1 (adrenoceptor beta 1)
- CYP2C19 (cytochrome P450 family 2 subfamily C member 19)
- ADRB2 (adrenoceptor beta 2)
- CYP2C9 (cytochrome P450 family 2 subfamily C member 9)
- CYP1A2 (cytochrome P450 family 1 subfamily A member 2)
- CYP3A4 (cytochrome P450 family 3 subfamily A member 4)
- CYP2D6 (cytochrome P450 family 2 subfamily D member 6 (gene/pseudogene))
